Organism: Mus musculus
Source: singleCellBase
Tissue: Brain

Markers, PMID 31341285 (2):
Lmx1a, Wnt1

Cell type: Upper rhombic lip early (url early), Brain
Papers: Resolving medulloblastoma cellular architecture by single-cell genomics
